# medium-chain fatty acid-CoA ligase activity

Organism: Aspergillus nidulans FGSC A4
Source: Gene Ontology annotations
Aspect: molecular function
Evidence codes: IBA biological aspect of ancestor; IEA electronic annotation

Catalysis of the reaction: a medium-chain fatty acid + ATP + CoA = a medium-chain fatty acyl-CoA + AMP + diphosphate. A medium-chain fatty acid has an aliphatic tail containing 6 to 12 carbons.

Genes annotated directly (1):
- ANIA_08280 (medium-chain fatty acid-CoA ligase faaB): enables, IEA

Genes annotated directly: enables, IBA (12):
- ANIA_00562 (acyl-CoA synthetase)
- ANIA_01680 (uncharacterized protein)
- ANIA_02924 (uncharacterized protein)
- ANIA_03417 (protein sgdD)
- ANIA_04397 (acetate-CoA ligase fatD)
- ANIA_04659 (putative AMP-binding enzyme)
- ANIA_04827 (uncharacterized protein)
- ANIA_05272 (uncharacterized protein)
- ANIA_06444 (protein cicB)
- ANIA_10297 (uncharacterized protein)
- ANIA_10486 (putative NRPS-like enzyme)
- sidI (protein sidI)

Identifier: GO:0031956
Synonyms: medium-chain fatty-acid-CoA ligase activity; medium-chain-fatty-acid-CoA ligase activity
Parent terms: is a fatty acid-CoA ligase activity
